# neural tube closure

Organism: Sus scrofa
Source: Gene Ontology annotations
Aspect: biological process
Evidence codes: IBA biological aspect of ancestor; IEA electronic annotation; ISS sequence or structural similarity

The last step in the formation of the neural tube, where the paired neural folds are brought together and fuse at the dorsal midline.

Genes annotated directly (3):
- PRICKLE1 (prickle planar cell polarity protein 1): involved in, IBA; IEA
- VASP (vasodilator stimulated phosphoprotein): involved in, IBA
- LRP2 (LDL receptor related protein 2): involved in, IEA; ISS

Genes annotated directly: involved in, IEA (11):
TRAF6, SCRIB, FUZ, CELSR1, RALA, MTHFD1L, PHACTR4, PLXNB2, DEAF1, SEMA4C, TGFB1

Identifier: GO:0001843
Parent terms: is a tube closure; part of primary neural tube formation
